Gene list: Pyramus (VIII), granular layer
Species: Mus musculus (genes given as human orthologs)
Database: Harmonizome dataset Allen Brain Atlas Adult Mouse Brain Tissue Gene Expression Profiles
Set type: tissue
Association: gene-tissue associations by differential expression of gene across tissues
Measurement: gene expression by in situ hybridization

High expression (1522):
LIPN GKN2 TM7SF3 ZIK1 ZNF780B TPP2 SLC67A2 KCNN3 GPR37L1 CLCA4 ZNF799 OR4K1 PHF7 KRT76 FOXP4 ZBTB25 EN2 TRMT13 PFAS KRT84 PIGG DRG2 CCNK TMEM80 DUSP10
PRPF38B PHC2 JUP MED1 SNAPC3 CLEC14A PRSS57 CHERP HSD11B1 TOB2 SEMA4C INTS6 SLC25A40 B3GNT5 MYBPC1 FAM107B DIPK1C COMMD2 TSPAN11 ZNF445 OR1L8 PIGS WDR17 GRM4 GJB4
SPSB1 NTM SLC35C1 PTCHD4 PIGK TMEM243 MIA3 RMDN3 MSH5 UAP1L1 GGCX RAB3D ATXN7L1 PKD2L2 FNIP2 HBEGF TFCP2L1 ARHGEF37 KRT27 ATAD5 DAP SPESP1 UBE2L3 C7 FAAP100
SLC22A4 PDE9A KMT2A INTS11 TBX3 GSKIP P2RX4 RDH11 RADIL TUBGCP4 WDR38 AFF1 ZNF142 LMX1A PCDHGA1 ZNF865 TCHHL1 LRRFIP1 CDK1 MRTFB PAQR6 ST8SIA5 SESTD1 CXCR1 DCK
HIF3A PDE5A ZNF579 SELENON OIT3 CORO2B PCSK6 LHX1 DAO OR1S1 ARHGAP20 SFXN5 PDCL MTCL1 ITGB1BP1 RNF19B FAM117A CEP76 COX17 CXCL14 PDHX STRN3 THAP12 SPNS3 NPAS3
APH1B RELN SLC41A3 DIPK1B SMARCC2 CATSPER1 ARHGAP26 TRIM10 SNRNP200 DGKZ TRPC3 GBP2 B3GAT3 CCL3L3 THRAP3 HES3 SPRY4 CERK SLC20A2 TMPRSS15 GDF10 INCENP ARHGAP31 IER3 LRIG1
AP1AR B3GALNT2 EBF1 AWAT1 RASEF CEP120 IDE CALHM2 CASQ2 SLC1A6 DIPK2A ACSBG1 HOXC9 ZNF567 PTPN9 TMEM225 INTU ERBIN MKRN3 GABRR2 FAM149A ELOVL7 RGS8 C20orf141 PPT2
SAT1 DFFB RLIG1 C1orf210 SVIL KNDC1 CCDC28B EQTN MIF4GD FGD3 MRPS25 PREX2 ELF3 NLRP2 KATNB1 PPP1R17 GRIK2 TMEM89 C16orf90 CCDC134 CRHR1 NREP POGK WWTR1 TAOK2
TM6SF1 TIMP4 ABCG1 SMAD1 SLC6A1 ATP2A3 ARHGAP5 GLDC XPO5 DTYMK MPEG1 CCDC38 SYNDIG1 PCDHGA3 GRIA4 PAXBP1 POLR3K THSD7A GRID2 CEP126 YIF1B MYEF2 SYTL3 WIZ PPFIA1
HCN4 PKP3 POLR1B FAM78B NYAP2 SLC4A4 HYLS1 DNASE1 PDP2 DGKE HIBCH ATP13A3 ARRB1 PCP2 AMPD1 PUM2 IFNK CD300LG SERPINB7 DLL4 ITGA3 THEMIS TMEM201 EEF1AKMT1 FMO4
TDRD6 STK36 WDR20 SGMS1 RIMS1 PCDHGC3 MEGF9 PTPRZ1 TLX3 EXOC6B TBC1D25 BCAR1 SERINC2 SEC61A1 COG6 PTPN13 SEL1L EMC7 C9orf85 TM2D2 CFL1 IKZF2 COL18A1 TEX261 EGFL8
EFHB FOSL1 PAPPA2 SMC3 CYTH3 HSPA14 NAV2 RNH1 TBC1D4 SCFD1 AOC3 JRKL MRPL9 SRI ZCCHC24 TNFSF18 CDH22 POM121L2 MFSD11 PCSK4 HUNK WNT3 CTBP2 ERRFI1 AIFM3
HIPK2 GNG13 GOLIM4 MYO10 STK17B AQP4 GFRAL LOC100507656 ETFA RELA PTPRR EDNRB LUZP2 FSHR PSD2 ITPRIPL2 KHSRP TBPL2 KCTD18 DACT1 ADAMTS13 PTAR1 PAX2 MRGPRX4 SFXN4
SELENOS NR2C2AP DCDC1 RBM39 PLXDC1 OPA3 WFDC5 FAM107A MTSS1 TOLLIP IPO5 BAG4 RNASE11 KCNA6 BPIFC BOC DEGS1 TTLL5 RBL2 BTG1 TRIM29 CLEC16A HTR5A THOC2 PLEKHD1
WFIKKN1 ACOT2 GPR180 TMEM47 CBLL1 SOCS3 PEX13 CBLN1 SLC35D1 PLEKHO1 WHRN OPRD1 ASPH KIT PDE6H UNC5C SRD5A3 RAD51C CASR H4C16 BRD10 ABLIM1 FOXK2 RASA4 LOC100505767
SLC1A3 CAPN15 PRKG1 ADAD2 INPP4A GPR63 LGI4 UXT OR3A3 NT5C1A GSPT1 MICB MRGPRG ZDHHC14 DGKD TOB1 CDH18 LCAT CADM3 PLEKHG2 SETDB2 SRL PLP2 CKAP4 DDIT3
GRIN1 CNR1 GNAO1 DCUN1D5 NTN3 C16orf95 ETNPPL BCOR ELL2 CDH15 PRDM16 MAVS VPS26B NAT8B HERC3 CACTIN HOMER3 HCN3 PPP1R16B CHEK2 KCNIP1 TMEM109 CELF4 SLC25A18 DMXL1
PSEN2 GAPDHS BTBD1 FGF7 METRN HPCAL1 CLCN1 BCLAF3 SEPTIN1 USP28 HOPX CHN2 PORCN RUSC1 CAD MAPKAPK2 SPAG5 STRIP2 TMEM94 RBAK FBXL3 PCDHGA6 PLA2G7 AUTS2 G6PD
SLC9A3 SMG1 TRIM50 FRRS1L PCGF2 ANO6 FRMPD4 CDC42EP4 CDK16 KITLG PAX6 ARL6IP6 MRPL49 BTBD3 LRRC63 TSPAN15 KRT71 A2M LMNB2 HCN1 KCNK13 LY6G5B PEPD LINGO3 ZIC1
RUSF1 CDH1 TRMT9B CNDP2 OGG1 KRT6B CHGB KCTD2 FSAF1 PIGT PLPP6 GOPC BLOC1S5 TMEM204 ODF2 VPS36 HTR1B CNPY1 VIM C1orf21 CREG1 CIB3 PPTC7 BARX2 PXK
ETV1 ARAP1 LOC100506944 RAF1 NRG2 TSPAN9 MGAT4B NIBAN1 H2AC15 PSMB2 SELENOI INPP5E SEPTIN2 PCDHGA10 CCDC120 TESPA1 CRY1 SPIRE1 SPECC1 CCDC90B SH2D7 IFT81 ZBTB42 STAC NUP210L
FAAP20 DUS3L RXYLT1 TINF2 ZDHHC18 ALPK2 CCDC116 NEUROD1 FBXO33 IL16 SLC24A4 ZRANB1 ARAP2 TFF1 MLLT6 HTRA1 DARS1 PLCB3 ZBTB7B PIWIL4 DIRAS2 RFX4 FGFR2 HDDC3 PRSS22
CLCN7 PCDHGA4 ECM2 CNPPD1 CREB3L2 INPP5A PCDHGB2 PHF2 PCDHAC2 LRP8 DCAF6 SHMT2 ZNF775 CARD6 FURIN LHX5 IRAG2 GIT2 NR1I2 EHD2 DACH1 CEP72 SMOX ZFAND5 ZNF346
TMEM61 CYP20A1 ORAI3 RHOT1 MIDN SPRY3 ST3GAL2 IMPDH1 OR8I2 GALNT13 DUSP5 CNTN6 HDAC8 THEM4 RO60 CPEB1 LCORL PRADC1 IZUMO1R OR4B1 MICALL1 ARHGAP23 SLC22A25 ATG3 PPDPF
ZBTB46 MGAT5 TTLL4 EXOSC1 EML5 GORASP2 ANGPTL4 PITPNM1 HNRNPLL PHACTR2 CBLN3 APPL2 RGS5 IL40 TFAP2B PPP4R4 GATA2 UBASH3B MYORG SLC71A1 AKT2 ZNRF4 OTC CHML CCL25
LHPP MPP3 SPATA31G1 SERPINA5 STEAP2 CALU ABCA12 CACFD1 SNRK PPM1B EVA1B ULK1 PITPNM3 MTCH2 GNA13 PSPN CDKN1A ASTN2 LIN28A DKK4 LAPTM4B DPP10 RIMS2 FAM167A C1orf198
RICTOR BRF1 SFR1 ZNF3 SPAG7 COXFA4L2 MESP2 AATF REG3G CEP295NL FAM228B HERPUD2 CHD7 LAMTOR3 SRSF2 ZEB1 CHRDL1 PTPRM MCC BZW2 KCNT1 TSPAN14 DNM3 TSPAN2 MPZL1
ZCWPW1 YRDC ME1 SCN2B PLPBP NUP153 CALB2 CSDC2 GPR142 PLXNB2 TSPAN31 SNX19 GPRC6A RPRD1B CYTIP KCNIP4 ZIC4 CYP27A1 PMM2 WSCD2 PPARGC1B DNMT3L RABEP1 CCT8L2 ADAMTSL1
CKMT2 TSSK1B MIEF1 MMP24 POLRMT ZIC5 XK GSAP STRA13 OPN3 RAG2 HEPACAM TMC1 NKAIN4 GPRC5C KRT75 RPS6KA1 ADPRHL1 CLDND1 VPS13B GRM1 NT5M TMEM44 DOCK9 C18orf32
TJP2 GNAQ SPHKAP SETD7 EXPH5 HAAO TST CRBN SHISA6 KHNYN PCDHGA8 CKAP2L NFYA SLC9B1 HELT CDC42BPA LRCH1 TMEM69 SYNE1 ERN1 JAM2 MTUS1 RAB43 LGR4 ODR4
TMX3 UQCR10 MAPKAPK3 SON CNKSR3 SLC7A8 DNER LDAH ANKDD1B ATXN7 DTX1 CRAMP1 ZIC2 PHGDH FREM1 PTPRB ZNF641 TMT1A SEL1L3 AP2A1 TLNRD1 VEGFB LRRC20 MICOS10 PSPC1
SLC12A9 EXTL2 DNAJC5B ALS2 RNF112 SEMA3A CLDN4 FGFR4 SOX15 VLDLR SLC12A6 CA7 GRB7 MSL2 PCDHGA5 C5AR2 CERCAM TPST2 DBNDD2 BMS1 UBN2 SYNE2 ORAI2 ZNF687 PBX1
POU2F1 ANKRD60 ERICH6B PIK3R6 NWD1 COL5A3 UPF1 HDAC10 TCF20 OXTR PHF3 KCND3 RSPO1 AGFG2 PDE1C CACNA1G HHATL H1-0 RPTOR BCL6 TPRKB HEY2 PVALB MOB4 PPARD
DPF3 DVL3 TBC1D8B IFNGR2 PROK2 UBE2G1 SEC31B PTCHD1 NCAPD3 LIMS2 IGHMBP2 HK2 KLHL9 KDM6A ACER1 KIF15 GAL3ST3 TSTD1 TNIP3 SAP130 TMEM169 CAMKK2 SIX2 SRRM4 OR5I1
ID2 ZNF219 TMC3 SMARCD2 GLI1 RAD17 SURF4 ALDOC CYP26B1 ANKK1 TOMM40L MAPK14 EPS8L3 GATA4 ABHD3 B3GNT2 RPS6KB2 MBD4 DIDO1 RCOR2 PARP4 SEMA6C ZNF385B FNDC5 SCYL2
VAMP3 CLDN12 OAS3 MFSD12 NECTIN1 PC USP6NL FASTKD3 OTOG BCAR3 MAX ABCD3 TCFL5 LIG3 GJA1 ZNF267 GABPB2 NWD2 EIF2AK2 OFD1 KNL1 MEPE RNF41 GRIN2C CACNG2
KICS2 MITF TCP11X2 SUN1 ZBTB44 AKR1B1 LXN UBA7 FMOD FNBP1 FAR2 PCBP4 PPM1D IMPA1 ARHGEF26 EPAS1 HHEX MGAT2 DRG1 RBFOX2 MPV17L2 ERC1 C12orf56 KCNJ8 TESK1
KCNC1 VAPA FOXO4 PUS7 INSYN1 XRCC1 PTPRA PRSS38 GID4 ATF7IP ITCH MIER1 RYR1 MS4A1 UBE2G2 CCDC88A ARK2N CEP85 AASS CLMN PPP6R2 LPP PAK2 ATN1 PAK4
MAB21L4 ERI2 UBXN7 RHOD CHFR DPP6 PI16 SNX17 FOXF2 RHOBTB3 ZNF846 SPTB DMRTC2 TMEM39A RORA GREM1 GMPPA ADCY1 PMEPA1 SEPTIN7 NOBOX NTN1 PATL1 PSIP1 FBXL19
VSX2 METTL3 MON1B LGALS9B MEGF11 MMP25 PHACTR4 MED18 PIM1 TRAPPC11 GPD1 OR2V2 TIGD3 TMEM41A CFAP97 PIKFYVE SOS2 ZMAT3 TVP23A GFOD1 RUNX1T1 SH2D4B CCL13 MTSS2 LURAP1
CCDC137 GAREM2 RGMA KRT32 TMTC2 ZNF521 BIRC2 TXLNG TYMP CCL11 BMAL1 UGGT1 TSGA13 MYOD1 ZNF32 CABP4 TXNDC15 CKM WASF3 UGCG STAP2 CHM NPR1 UBALD1 SOX9
TLE3 FADS6 GFER HOXC5 DGUOK STX1B QRICH1 DDX11 TNFSF8 NPB QRSL1 WNT6 BRPF1 CELSR1 IL4R HIPK3 SLC12A3 CDK5RAP2 ZNF296 TREM1 RIMS3 CD248 PRR9 PATJ AMER3
NTN4 DLX4 TMEM145 GM2A ECE1 OGFRL1 MYPOP OR4D5 DPY19L3 PARP6 LFNG ADAMTS6 PWWP2A LIPM SKI SYBU OR10C1 TMA7 KRABD3 TM9SF4 KLF2 HAPSTR1 RGL3 TTC38 MEGF10
HECTD4 GRAMD2B RTP2 TCF19 PIEZO1 ENGASE VASN RP1 RPH3A ARFGAP1 MOB3A MMP28 NFE2L3 IBSP RAB5B TRIP13 KRT16 SDHD ZNF717 MYBPC3 PAN2 LYPD5 SAYSD1 TRAPPC8 CXorf66
ZNF266 CSTB ATXN1 ZFP36L1 SLC49A4 KRT81 MTPAP NHSL1 CEP68 GDPD1 PCDHB1 KDM2A COL5A1 LRRC59 AARD RPRD2 KCNG4 SYNGR4 CDKN1B TICAM1 RAD9A PKP4 TMEM185A SLC66A2 NFIC
C19orf18 TREH GRB2 LAMA1 SCNN1B ZBTB24 PYCR1 PROM1 NEUROD2 ZW10 C9orf50 MLPH FBXL5 GABRA6 ALKBH4 MYRFL TRIM16 ZNF583 CDC42EP1 JMJD1C PPP1R14B GRID2IP NLRP10 MDK KCTD12
CNIH2 AMELY IFT57 KIF13A ERG MARCHF4 BTD RNF135 UCN UPK2 STARD5 POLE4 EIF5 NIT1 GGACT FAM181B ACBD5 TMEM106B KRT31 PALS2 FOXC1 PGAP3 FCGBP DAGLA FLT3
ANKRD1 NINJ2 TMEM64 NCOA1 ZNF608 ATP1B2 SUFU ATF5 HIGD1A TRIL TEX2 PPP2R5B ZMYM4 SH3RF2 INPP5J PCDHGA7 CA8 THAP2 CA5A CBFA2T3 SNAPC4 C2orf81 EGLN3 USP53 NEU4
PCDHB8 SLC38A5 GTF2H2 PCDHB15 COL4A5 CCDC14 IK RALGPS1 TBX4 PHACTR3 GPC6 VWCE SH2D1B FOXO3 C12orf42 FAM124B LRRC52 PHF8 PLTP TATDN3 WNT7A CDS1 TMEM139 ALDH1L1 MAPK13
MAN2A2 KAT8 SLC32A1 LY86 LRRC32 TIGD5 ZFYVE26 ERVFRD-1 PHF5A PCDHGA9 FAM169A POFUT2 CLTRN USP7 PTPN4 IER3IP1 CRMP1 GPBAR1 FRY HYAL2 C2orf68 NODAL CORIN SNX22 SLC12A8
PIGC PLA2G2F OSTM1 ANKS6 CRTAM KCNK18 WNT4 DCAF4 CD207 GPR15 B4GALT5 COL27A1 MRPL41 ZNF385A TNC MAZ LLGL1 POU2F3 ZNF384 NALF1 CDCP1 ZBTB12 PRPF4 FMN2 FAM91A1
ARHGAP33 RNFT2 ARHGAP12 SRP68 ZFC3H1 CENPO SLC5A1 UGGT2 PPP1R10 PAX7 ATP7A MED12 SLC25A29 FJX1 CFLAR ZMIZ1 UBTF GPR119 SHCBP1L H2AZ2 EOMES AGTRAP ZNF182 SCRN1 PARP1
CBY2 EML1 PAGR1 MRPL11 ANXA1 MAPKBP1 CAPN13 IREB2 SLCO6A1 BARX1 GLCE PTPN2 SRPRB TMEM74 LATS1 CLN8 LRRC14B KCTD5 NGRN FZD1 ZNF560 TMEM171 SPARC RRP15 MSI1
GRPEL2 ZFP91 PTX4 PLK5 NUP107 ACBD4 HDHD3 STK38L ZNF408 MED8 ADAMTS16 CLDN5 SCN7A MFAP3L RNFT1 SNRNP40 MGA ARL9 IGLON5 SDF2L1 LIN7A BHMT2 ALKBH5 RNF43 DNAH6
MEX3C TNFSF14 SCHIP1 ZNF787 SLC22A15 SLC71A2 CABLES1 TOMM22 TANGO6 POLR3G SLC6A6 ELMO1 CNOT9 TBX10 CD79A TYSND1 TREML1 PLXDC2 BUD13 PRKCD HEBP2 FRMD4A PKD1L2 CALHM6 SLC44A5
FABP6 PCCB VPS37D BICDL1 MICAL3 BATF2 TMF1 SLC20A1 PRAG1 ZBTB5 LATS2 SEMA6D ACKR1 MYH14 CACNG5 PRKX KCNJ9 RMND5A SNED1 MYCT1 VPS13C CCNT2 SYVN1 NEK1 WNT7B
RUNDC3B CD109 GPAT3 ZNF664 ELOVL6 ICMT ID4 CDIN1 RSBN1L C6orf163 CDK17 KANK2 SEPTIN4 TULP3 ATP1A4 DBI BEND7 TMEM177 MRPL34 ELMOD3 MRPS15 RGS6 TCF12 NCOR1 TTC34
PLAG1 IGFBP5 PNRC1 MEIS3 CENPP TMCC3 RTEL1 SLC35F1 PTPN18 DNAJC3 TMPRSS12 RPS6KA5 TMPRSS11A SCARB1 NFE2 SLC9A5 BNIP5 LALBA SLC2A9 PXN PCDHGB1 IGSF23 LRRC8C MRO GIPC2
TFIP11 ZKSCAN1 RBMS1 CLPP CCNI AVL9 RNF182 UFM1 RAB5C MIF CACNA2D2 SMPDL3A CACNG7 PRDM14 LRRC73 NEB RAPGEFL1 GNS GTPBP10 PIK3R3 TLCD3B APOL6 ZNF516 SEC16A FCHSD1
LRCH2 VRTN IPO13 GOLGA7B ARL4C JARID2 PGC CIB1 PTGER1 YBX2 SMIM23 MTMR4 CASP8AP2 RNF8 SERPINB9 OR7C2 PON3 PSORS1C2 OAT POP4 PCNP ZC2HC1A C5orf15 PCDHA2 INHBB
SAMD8 SLC23A3 RAD1 SHPK ACTL6A ERICH1 NXT2 ZNF12 ITGA6 NDUFA1 PRR23A ST8SIA2 RHOU PCDHGA2 PALLD ACAD11 FMR1 MREG LHFPL3 USP18 RNF6 VPS9D1

Low expression (111):
RIOK2, TANGO2, HTR3B, KCNIP2, GRPR, PLA2G15, SPACA4, PHF23, NLRX1, AFG1L, STK32C, FANCE, EIF3B, GAL3ST1, SLC37A1, ACP2, AGBL4, FAM241B, LRRC25, LMBR1, XXYLT1, LMBRD1, ECT2, PAK3, CCDC77,
DDI2, EZH1, RPS15, CES4A, COG2, MTMR10, TRPC6, CCN4, HTR3A, PDE1A, LIME1, ENAH, POU2F2, NUCB2, PECR, RPL35A, MORN3, CYRIB, ERBB4, RHBDD2, DYNC1LI1, SHTN1, PHKA2, HMCN1, TOR1AIP2,
TUBA1B, RPS3, EIF3M, ANGPTL7, DCXR, RRP7A, MACC1, CIB2, TMBIM6, PDLIM5, TOX3, MTERF2, SSBP4, VPS37C, LAMP5, XPO1, KIF2C, SYPL2, KHK, ASCC2, OMA1, ARPC1A, HSD17B13, WNT11, NCKAP1L,
EGFL7, ENG, REXO2, SLC6A11, CAAP1, CRTAC1, NLE1, RABIF, RPS25, NUDC, VILL, SULF2, ANGPT2, SSH3, RAC3, MTIF2, CSNK1E, SLAMF6, NRP2, GLP2R, ZNF410, FBXO45, POLR1G, ARL5A, RPL35,
DPCD, PAFAH1B2, SAP18, LYRM2, CYP7B1, CACNA1H, RAB27B, TERF1, SPP2, FABP5, CCNG1
